Phenotype: abolished replication fork arrest at mating-type locus
Species: Schizosaccharomyces pombe
Database: PomBase single-locus phenotype annotations
Description: A cellular process phenotype observed in the vegetative growth phase of the life cycle in which replication fork arrest at the mating-type locus does not occur.
Identifier: FYPO:0003084
Synonyms: replication fork arrest at mating-type locus abolished; replication fork arrest at mating-type locus abolished during vegetative growth
Parent terms: is a abnormal replication fork arrest at mating-type locus

Genes whose perturbation gives this phenotype (3):
- rtf1 (RNA polymerase I termination factor Rtf1): rtf1-G183E (amino_acid_mutation, Not assayed or wild type, gel electrophoresis) PMID:18723894; rtf1-L129F (amino_acid_mutation, Not assayed or wild type, gel electrophoresis) PMID:18723894; rtf1delta (deletion, gel electrophoresis) PMID:18723894; 2 more
- swi1 (replication fork protection complex subunit Swi1): swi1-111 (unknown, Not assayed or wild type, gel electrophoresis) PMID:12840005
- swi3 (replication fork protection complex subunit Swi3): swi3-146 (unknown, Not assayed or wild type, gel electrophoresis) PMID:12840005
